oxidoreductase activity, acting on a sulfur group of donors, oxygen as acceptor
Xenopus tropicalis, Gene Ontology annotations

Catalysis of an oxidation-reduction (redox) reaction in which a sulfur-containing group acts as a hydrogen or electron donor and reduces oxygen.

Identifier: GO:0016670
Synonyms: oxidoreductase activity, acting on sulphur group of donors, oxygen as acceptor
Parent terms: is a oxidoreductase activity, acting on a sulfur group of donors
Child terms with annotated genes: prenylcysteine oxidase activity (2); sulfite oxidase activity (1); thiol oxidase activity (5); methanethiol oxidase activity (1); formylglycine-generating oxidase activity (1)
Aspect: molecular function
Evidence codes: IEA electronic annotation

Genes annotated directly (2):
- pcyox1 (prenylcysteine oxidase 1): enables, IEA
- pcyox1l (prenylcysteine oxidase 1 like): enables, IEA

Further genes annotated to more specific terms (8):
gfer, qsox1, ero1a, suox, qsox2, sumf1, ero1b, selenbp1
